Set: semitendinosus
Species: Homo sapiens
Database: Harmonizome dataset TISSUES Text-mining Tissue Protein Expression Evidence Scores
Description: A fusiform muscle of the posterior and inner part of the thigh that arises from the ischial tuberosity along with the biceps femoris, that is inserted by a long round tendon which forms part of the inner hamstring into the inner surface of the upper part of the shaft of the tibia, and that acts to flex the leg and rotate it medially and to extend the thigh. (BRENDA Tissue and Enzyme Source Ontology, BTO_0001236)
Set type: tissue
Association: protein-tissue associations from automated text-mining of biomedical literature
Measurement: association by text-mining

Genes (160):
MSLNL, MYH6, MSTN, IDH2, CAST, GH1, CS, DNAH8, PRR14, PTBP2, MAD2L1BP, ZFPM1, TNNT2, BCORL1, TTN, THYN1, MYBPC1, MYOG, APOL3, MRPS30, MYH1, MYOD1, MYF5, TPM2, MB,
CFL1, LCORL, PTBP1, PFKM, C1QTNF3, IGF2, HSFX2, HSFX1, LRP10, IGF1, MYF6, CAPN3, NME6, CAPN2, TPM1, PYGM, COX6A1, EIF3K, NOTCH1, COX17, PAX7, HADH, NEB, PYGB, PYGL,
MYL2, FTO, UBE2V2, CTSF, PYCR3, ENO3, HPCAL1, LDHA, UBE2K, MATR3, CYP2A13, INS, TNNI2, CEBPZ, CTSB, PRKAG3, PFN2, LEO1, TRIP12, BAG6, PEX6, DENND2B, IGFBP5, AURKA, SALL4,
DNPH1, UCP3, TNNI1, LRP4, PID1, RBFOX1, LBX1, PERP, PPARG, POLR2A, TSPAN7, TPI1, TPM3, TJP3, COL4A2, LDHB, ZC3H12D, IFI30, PSMD4, NCOA1, SELENOW, MYL1, WRNIP1, MYL3, PIAS3,
TLK2, CHKB, CAPN1, IDH3G, SGO1, PDP1, ATP2A2, DIRAS3, KIN, PMM2, DCN, IGFBP3, LARS1, MT1A, IDH3A, TNXA, TNXB, IDH3B, IGF2R, CYP2A6, LEP, PCYT1A, KNG1, PC, CA10,
PABPN1, FABP4, MRI1, FASN, EIF5A, SLC25A20, MYH7, FANCA, BAG2, IGF1R, RHOA, SDHA, PDPK1, ASPH, SCD, COL1A1, GCNT2, MGAM, ADAM12, ACOX1, NDN, MTM1, BMP2K, UCP2, AK1,
HSPB1, DLD, PPARGC1B, DGAT1, DMRTA1, G6PC1, GHR, EMD, MYRF, BMP1
